# Motor Cortex-cluster-LAMP5+ AARD+ Layer 1-6 GABAergic Neuron

Organism: Homo sapiens
Source: Enrichr library Azimuth 2023
Set type: marker genes of a cell type
Resource: https://azimuth.hubmapconsortium.org/

Genes (9):
- PRELID2 (PRELI domain containing 2)
- AARD (alanine and arginine rich domain containing protein)
- ROR2 (ROR family WNT receptor 2)
- EYA4 (EYA transcriptional coactivator and phosphatase 4)
- PIP5K1B (phosphatidylinositol-4-phosphate 5-kinase type 1 beta)
- LRP1B (LDL receptor related protein 1B)
- CDH13 (cadherin 13)
- PKP2 (plakophilin 2)
- LAMP5 (lysosome associated membrane protein 5)
